peptide modification
Xenopus tropicalis, Gene Ontology annotations

The covalent alteration of one or more amino acid residues within a peptide, resulting in a change in the properties of that peptide.

Identifier: GO:0031179
Parent terms: is a peptide metabolic process
Child terms with annotated genes: peptide amidation (1)
Aspect: biological process
Evidence codes: IBA biological aspect of ancestor; IEA electronic annotation

Genes annotated directly (4):
- ggt1 (gamma-glutamyltransferase 1): involved in, IBA
- lancl1 (LanC like glutathione S-transferase 1): acts upstream of or within, IEA
- lancl2 (LanC like glutathione S-transferase 2): acts upstream of or within, IEA
- lancl3 (LanC like family member 3): acts upstream of or within, IEA

Further genes annotated to more specific terms (1):
pam
